Regulatory T (Treg) cell, Thymus
Homo sapiens, CellMarker 2.0

Papers: Trib1 regulates T cell differentiation during chronic infection by restraining the effector program. The Journal of experimental medicine 2020 (PMID 32150623) | Membrane marker selection for segmenting single cell spatial proteomics data. Nature communications 2022 (PMID 35422106)
Tissue: Thymus
Condition: normal

Marker genes (2):
- CD4 (CD4 molecule): experiment (PMID 35422106)
- FOXP3 (forkhead box P3): experiment (PMID 35422106)
